# CLK4

Organism: Homo sapiens
Source: miEAA, NPInter mature

microRNAs (58):
- hsa-miR-187-3p
- hsa-miR-10a-3p
- hsa-miR-548e-3p
- hsa-miR-558
- hsa-miR-181a-2-3p
- hsa-miR-944
- hsa-miR-29a-3p
- hsa-miR-22-3p
- hsa-miR-16-1-3p
- hsa-miR-361-3p
- hsa-miR-431-3p
- hsa-miR-29b-2-5p
- hsa-miR-410-3p
- hsa-miR-548d-3p
- hsa-miR-607
- hsa-miR-590-3p
- hsa-miR-633
- hsa-miR-216b-5p
- hsa-miR-30e-3p
- hsa-miR-374a-3p
- hsa-miR-99b-3p
- hsa-miR-4252
- hsa-miR-548f-3p
- hsa-miR-548a-3p
- hsa-miR-570-3p
- hsa-miR-3163
- hsa-miR-548v
- hsa-miR-496
- hsa-miR-616-3p
- hsa-miR-216a-3p
- hsa-miR-1207-3p
- hsa-miR-670-3p
- hsa-miR-30a-3p
- hsa-miR-603
- hsa-miR-3121-3p
- hsa-miR-578
- hsa-miR-329-3p
- hsa-miR-3065-3p
- hsa-miR-30d-3p
- hsa-miR-888-3p
- hsa-miR-371a-3p
- hsa-miR-32-3p
- hsa-miR-4282
- hsa-miR-1179
- hsa-miR-1244
- hsa-miR-99a-3p
- hsa-miR-222-3p
- hsa-miR-1283
- hsa-miR-548c-3p
- hsa-miR-130b-3p
- hsa-miR-34a-3p
- hsa-miR-548x-3p
- hsa-miR-373-3p
- hsa-miR-4310
- hsa-miR-340-3p
- hsa-miR-577
- hsa-miR-221-3p
- hsa-miR-362-3p
